Phenotype: abnormal NK cell number
Species: Rattus norvegicus
Database: Rat Genome Database, Mammalian Phenotype annotations
Description: deviation in the number of lymphocytes that can spontaneously kill a variety of target cells without prior antigenic activation via germline encoded activation receptors, and also regulate immune responses via cytokine release and direct contact with other cells
Identifier: MP:0008043
Synonyms: abnormal natural killer cell number
Parent terms: is a abnormal lymphocyte cell number; is a abnormal NK cell morphology
Child terms with annotated genes: increased NK cell number (2); decreased NK cell number (3)

Genes whose perturbation gives this phenotype (1):
- Aire (autoimmune regulator): PMID:29959280

Further genes annotated to more specific terms (5):
- Dpp4 (dipeptidylpeptidase 4)
- Il15 (interleukin 15)
- Il2rg (interleukin 2 receptor subunit gamma)
- Rag1 (recombination activating 1)
- Rag2 (recombination activating 2)
